uroporphyrinogen III biosynthetic process
Candidozyma auris, Gene Ontology annotations

The chemical reactions and pathways resulting in the formation of uroporphyrinogen III.

Identifier: GO:0006780
Synonyms: uroporphyrinogen III anabolism; uroporphyrinogen III biosynthesis; uroporphyrinogen III formation; uroporphyrinogen III synthesis
Parent terms: is a porphyrin-containing compound biosynthetic process; is a carboxylic acid biosynthetic process; is a uroporphyrinogen III metabolic process
Aspect: biological process
Evidence codes: IEA electronic annotation

Genes annotated directly (1):
- B9J08_003999: acts upstream of or within, IEA
